# protein localization to ciliary transition zone

Organism: Bos taurus
Source: Gene Ontology annotations
Aspect: biological process
Evidence codes: IEA electronic annotation

A process in which a protein is transported to, or maintained in, a location within a ciliary transition zone.

Genes annotated directly: involved in, IEA (4):
CC2D2A MAPK15 TCTN1 TMEM107

Identifier: GO:1904491
Synonyms: protein localisation in ciliary transition zone; protein localisation to ciliary transition zone; protein localization in ciliary transition zone
Parent terms: is a protein localization to cilium
